regulation of mitochondrial fusion
Homo sapiens, Harmonizome dataset GO Biological Process Annotations 2025

Any process that modulates the frequency, rate or extent of merging of two or more mitochondria within a cell to form a single compartment. (Gene Ontology, GO_0010635)

Link: http://amigo.geneontology.org/amigo/term/GO:0010635
Set type: biological process
Association: gene-biological process associations from curated gene annotations
Measurement: association by literature curation

Genes (15):
TFRC PRKN YME1L1 ADCK1 PID1 PLD6 MTCH2 ZDHHC6 OMA1 MSTO1 MIURF BNIP3 VAT1 MUL1 HUWE1
